KCNE4 (Homo sapiens): relations recorded in curated interaction databases

KCNE4 interacts with ACVR1B (BioGRID) [PMID 33961781]; ALG11 (BioGRID) [PMID 33961781]; ATP13A1 (BioGRID) [PMID 33961781]; AXL (BioGRID) [PMID 33961781]; BMPR1A (BioGRID) [PMID 33961781]; CAMLG (IntAct/BioGRID) [PMID 32296183]; CNNM4 (BioGRID) [PMID 33961781]; CSNK1G2 (BioGRID) [PMID 33961781]; DDR1 (BioGRID) [PMID 33961781]; FAM8A1 (BioGRID) [PMID 33961781]; FLNA (BioGRID) [PMID 20498229]; GET3 (IntAct/BioGRID) [PMID 32296183]; KCNA1 (HPRD) [PMID 12944270]; KCNA3 (BioGRID) [PMID 27802162]; KCND2 (BioGRID) [PMID 20498229]; KCNIP2 (BioGRID) [PMID 20498229]; KCNN4 (BioGRID) [PMID 33961781]; KCNQ1 (HPRD) [PMID 12670483]; LRP10 (BioGRID) [PMID 33961781]; MYADM (BioGRID) [PMID 33961781]; OBSL1 (BioGRID) [PMID 20498229]; OSMR (BioGRID) [PMID 33961781]; PLEKHH3 (BioGRID) [PMID 33961781]; PRKCA (HPRD) [PMID 12670483]; PTPRF (BioGRID) [PMID 33961781].
KCNE4 interacts with PTPRS (BioGRID) [PMID 33961781]; RAB29 (BioGRID) [PMID 33961781]; RHBDF2 (BioGRID) [PMID 33961781]; RHOBTB3 (BioGRID) [PMID 33961781]; SLC27A2 (BioGRID) [PMID 33961781]; SLC30A3 (BioGRID) [PMID 33961781]; SRC (BioGRID) [PMID 33961781]; SYVN1 (BioGRID) [PMID 33961781]; TCF7L2 (IntAct/BioGRID) [PMID 27107012]; TMEM126A (BioGRID) [PMID 33961781]; TNFRSF10B (BioGRID) [PMID 33961781]; TRDN (IntAct/BioGRID) [PMID 32296183]; TSNAX (BioGRID) [PMID 20498229].
KCNE4 is in a complex with KCNQ1 (CORUM) [PMID 20533308].